Transcription factor: KLF13 (KLF transcription factor 13)
Species: Homo sapiens
Database: ChEA3 tissue library, prostate
Content: genes co-expressed with the factor in samples of this tissue

Co-expressed genes (300):
DAB2IP, CIC, MTSS2, CELSR1, ERF, ZNF710, SNX33, LTBP2, PPP1R13L, MRC2, SH2B1, PPL, PITPNM3, BMF, LAMA5, EHD2, MICALL1, AHNAK2, GAS6, FAT2, BCL9L, RAPGEF1, NOTCH1, PACS2, CES2,
VAV2, MEGF8, SLC7A5, GPR68, SH3PXD2B, MAPK13, ZNF219, MINK1, UNC5B, NECTIN1, NXN, LZTS2, CTSD, MVP, ZGPAT, NTN1, HR, TTC7A, PLCD3, RFX1, ZNF385A, SDC4, GLIS2, B4GALT1, CAPN1,
ARHGEF40, LMO1, SPPL2B, RAB7B, AP5B1, EPS8L2, DDR1, SCN4B, ARHGAP23, CASKIN2, ABL1, SCNN1A, COL7A1, ADGRG1, PML, PLD4, NDST1, FAM53B, SIRPA, NAB2, ZNRF2P1, MED25, CELSR2, CTIF, PFKFB3,
SSH3, EXTL3, PPP1R37, TFCP2L1, DMPK, KLHL36, CLCN7, HEG1, TBC1D2, INF2, TEPSIN, CAMTA2, RPL5P19, ARHGEF4, MMP14, RP11-958N24.1, MN1, MAPKBP1, ARHGEF1, SLC12A4, EGLN2, ITPR3, CEP170B, SH3PXD2A, CTD-2105E13.6,
IGSF3, NCKAP5L, SBF1, TLN1, CTB-60B18.22, PCDH1, LPAR5, CDC42EP4, GRAMD2A, SSH1, ZFP36L1, PLD2, ANKRD9, CORO6, DLX4, ARSA, ASXL1, CSK, MRTFA, MAPK7, PITPNM2, SLC46A3, SLC39A13, ARL4D, KLHL25,
SETD1A, CTB-60B18.23, TNS4, ZDHHC8, CDH3, CFAP73, GATM, DGCR8, TPST2, LIPE, GPC1, TRIM29, C22orf23, LRP10, PLXNA1, HMG20A, RP11-927P21.7, HDAC5, TMEM184B, NTF4, AHDC1, FBRS, PITPNM1, OR1R1, TRAF7,
ZC3H7B, POLG, ARAP1, LYSMD4, KRT9, SIX5, PKD1, CDKN2A, NATD1, ATG2A, IL4R, CARD10, PI4K2A, FBXL19, COL18A1, ULK1, BUB1B-PAK6, CTDSP2, ZCCHC14, C1RL, HDAC7, DMWD, ZBTB4, MBTPS1, RARG,
NEURL1B, WDR81, RARA, NOTCH3, BICD2, WBP1L, PSTPIP1, USP44, BMP1, KRT5, AP2A1, ZC3H4, FLYWCH1, GPR107, MYO18A, CHADL, RP11-47F1.1, SERPINB13, ITPRIP, USF2, ANKS1A, CYFIP1, DNM1, DPP9, HOXD11,
REXO1, SPMAP2L, PLXNB2, CSNK1D, RP11-295K3.1, IER2, CDK9, FBXW2, RXRA, CTD-2135J3.4, KLK5, SORCS2, HERC2, FGF11, TAFA5, LTB4R2, PLXNB1, PDXK, NACC2, GSN, EML3, SFN, ADAMTS7, CGB7, SRC,
GNGT2, SLX1A, CHST3, WAS, RNF44, AFAP1L2, JADE2, CTD-3148I10.9, JUP, FURIN, MLC1, TSC2, COL5A1, COQ8B, TNFRSF1A, BLCAP, GNAO1, TMEM259, ATOSB, PLD3, ZFP57, IL20RB, HELZ2, ARHGEF17, ANXA8L1,
BCAR1, NCS1, MBD6, MARVELD1, MAPK8IP3, FZD10, BCR, S1PR5, RUSC2, NTN4, DLL1, SAMD4B, CHST15, CERK, MEX3D, CDC42BPB, XXBAC-B33L19.15, NMRK2, SETP5, CALML3, SCN1B, PIP5K1C, MEAK7, FRMD8, ZNF807P,
PTPN1, CDC42P2, TAPBPL, RP11-490H24.5, ZBTB7A, SLC66A2, FBLIM1, ITGB4, ANO9, RP1-4G17.5, ATP2B4, POM121L14P, ZNF646, TMED10P1, LITAF, IGBP1P4, CCDC97, OR3A1, DNAJC5, SDR42E1P5, IFITM10, IGKV1D-42, C14orf132, PPP1R18, BNC1
